Organism: Homo sapiens
Source: miEAA, miRWalk GO mature

microRNAs (9):
- hsa-miR-103a-3p
- hsa-miR-1229-3p
- hsa-miR-124-3p
- hsa-miR-128-3p
- hsa-miR-148b-3p
- hsa-miR-16-5p
- hsa-miR-25-3p
- hsa-miR-26b-5p
- hsa-miR-30b-5p

microRNA set: GO0015693 magnesium ion transport
